Organism: Homo sapiens
Source: Harmonizome dataset HMDB Metabolites of Enzymes
Set type: metabolite
Association: protein-metabolite associations by manual literature curation
Measurement: association by literature curation

Genes (39):
- PIGG (phosphatidylinositol glycan anchor biosynthesis class G (EMM blood group))
- LBP (lipopolysaccharide binding protein)
- GBGT1 (globoside alpha-1,3-N-acetylgalactosaminyltransferase 1 (FORS blood group))
- PIGA (phosphatidylinositol glycan anchor biosynthesis class A)
- PIGH (phosphatidylinositol glycan anchor biosynthesis class H)
- GM2A (ganglioside GM2 activator)
- PIGK (phosphatidylinositol glycan anchor biosynthesis class K)
- PIGL (phosphatidylinositol glycan anchor biosynthesis class L)
- PIGB (phosphatidylinositol glycan anchor biosynthesis class B)
- PIGX (phosphatidylinositol glycan anchor biosynthesis class X)
- PIGN (phosphatidylinositol glycan anchor biosynthesis class N)
- PIGZ (phosphatidylinositol glycan anchor biosynthesis class Z (Gwada blood group))
- PIGS (phosphatidylinositol glycan anchor biosynthesis class S)
- CD1C (CD1c molecule)
- GLTP (glycolipid transfer protein)
- PIGP (phosphatidylinositol glycan anchor biosynthesis class P)
- GBA2 (glucosylceramidase beta 2)
- PIGQ (phosphatidylinositol glycan anchor biosynthesis class Q)
- B3GALT5 (beta-1,3-galactosyltransferase 5)
- CD1B (CD1b molecule)
- PIGO (phosphatidylinositol glycan anchor biosynthesis class O)
- NPC2 (NPC intracellular cholesterol transporter 2)
- CD1E (CD1e molecule)
- PIGM (phosphatidylinositol glycan anchor biosynthesis class M)
- PLEKHA8P1 (pleckstrin homology domain containing A8 pseudogene 1)
- CD1A (CD1a molecule)
- GPAA1 (glycosylphosphatidylinositol anchor attachment 1)
- PIGU (phosphatidylinositol glycan anchor biosynthesis class U)
- B3GNT5 (UDP-GlcNAc:betaGal beta-1,3-N-acetylglucosaminyltransferase 5)
- PIGV (phosphatidylinositol glycan anchor biosynthesis class V)
- PIGY (phosphatidylinositol glycan anchor biosynthesis class Y)
- CPTP (ceramide-1-phosphate transfer protein)
- PIGC (phosphatidylinositol glycan anchor biosynthesis class C)
- CD1D (CD1d molecule)
- PIGT (phosphatidylinositol glycan anchor biosynthesis class T)
- PIGF (phosphatidylinositol glycan anchor biosynthesis class F)
- GLTPD2 (glycolipid transfer protein domain containing 2)
- PIGW (phosphatidylinositol glycan anchor biosynthesis class W)
- PLEKHA8 (pleckstrin homology domain containing A8)

Gene set: Ganglioside GT2 (d18:1/12:0)
Link: http://www.hmdb.ca/metabolites/HMDB12037
